Organism: Mus musculus
Source: miEAA, GO Annotations indirect mature

microRNAs (46):
mmu-miR-105 mmu-miR-126a-5p mmu-miR-129-1-3p mmu-miR-129-2-3p mmu-miR-148a-3p mmu-miR-148b-3p mmu-miR-149-5p mmu-miR-150-5p mmu-miR-152-3p mmu-miR-181a-5p mmu-miR-181b-5p mmu-miR-181c-5p mmu-miR-181d-5p mmu-miR-1896 mmu-miR-1950 mmu-miR-1960 mmu-miR-1971 mmu-miR-1981-5p mmu-miR-291a-3p mmu-miR-294-3p mmu-miR-295-3p mmu-miR-298-5p mmu-miR-302a-3p mmu-miR-302b-3p mmu-miR-302d-3p
mmu-miR-3058-5p mmu-miR-3064-5p mmu-miR-3083-5p mmu-miR-3085-3p mmu-miR-3087-3p mmu-miR-3094-5p mmu-miR-3110-5p mmu-miR-324-3p mmu-miR-340-5p mmu-miR-3470b mmu-miR-3473b mmu-miR-3473c mmu-miR-3473d mmu-miR-378a-3p mmu-miR-509-5p mmu-miR-5101 mmu-miR-5125 mmu-miR-5127 mmu-miR-669b-5p mmu-miR-674-5p mmu-miR-709

microRNA set: lumenal side of endoplasmic reticulum membrane (GO:0098553)
